Organism: Danio rerio
Source: Alliance of Genome Resources disease annotations
Evidence codes: IEA electronic annotation

Associated genes (22):
- acvr2aa (activin A receptor type 2Aa): implicated via orthology, IEA based on put (Dme)
- acvr2ba (activin A receptor type 2Ba): implicated via orthology, IEA based on put (Dme)
- bmp16 (bone morphogenetic protein 16): implicated via orthology, IEA based on dpp (Dme)
- bmp2a (bone morphogenetic protein 2a): implicated via orthology, IEA based on dpp (Dme)
- bmp2b (bone morphogenetic protein 2b): implicated via orthology, IEA based on dpp (Dme)
- bmp4 (bone morphogenetic protein 4): implicated via orthology, IEA based on dpp (Dme)
- bmpr1aa (bone morphogenetic protein receptor type 1Aa): implicated via orthology, IEA based on BMPR1A (Hsa), Bmpr1a (Mmu), tkv (Dme)
- bmpr1ab (bone morphogenetic protein receptor type 1Ab): implicated via orthology, IEA based on BMPR1A (Hsa), Bmpr1a (Mmu), tkv (Dme)
- bmpr1ba (bone morphogenetic protein receptor type 1Ba): implicated via orthology, IEA based on tkv (Dme)
- bmpr1bb (bone morphogenetic protein receptor type 1Bb): implicated via orthology, IEA based on tkv (Dme)
- hivep1 (HIVEP zinc finger 1): implicated via orthology, IEA based on shn (Dme)
- hivep2a (HIVEP zinc finger 2a): implicated via orthology, IEA based on shn (Dme)
- hivep2b (HIVEP zinc finger 2b): implicated via orthology, IEA based on shn (Dme)
- hivep3a (HIVEP zinc finger 3a): implicated via orthology, IEA based on shn (Dme)
- si:dkey-175m17.7 (si:dkey-175m17.7): implicated via orthology, IEA based on puc (Dme)
- smad1 (SMAD family member 1): implicated via orthology, IEA based on Mad (Dme)
- smad10a (SMAD family member 10a): implicated via orthology, IEA based on Med (Dme)
- smad10b (SMAD family member 10b): implicated via orthology, IEA based on Med (Dme)
- smad4a (SMAD family member 4a): implicated via orthology, IEA based on Med (Dme), SMAD4 (Hsa), Smad4 (Mmu)
- smad4b (SMAD family member 4b): implicated via orthology, IEA based on Med (Dme), SMAD4 (Hsa), Smad4 (Mmu)
- smad5 (SMAD family member 5): implicated via orthology, IEA based on Mad (Dme)
- smad9 (SMAD family member 9): implicated via orthology, IEA based on Mad (Dme)

Disease: juvenile polyposis syndrome
A gastrointestinal system disease that is characterized by predisposition to hamartomatous benign polyps in the gastrointestinal tract, specifically in the stomach, small intestine, colon, and rectum.
Identifier: DOID:0050787
Synonyms: BMPR1A-related juvenile polyposis; familial polyposis of entire gastrointestinal tract; GENERALIZED JUVENILE POLYPOSIS/JUVENILE POLYPOSIS COLI; JIP; JPS; juvenile intestinal polyposis
Parent terms: is a autosomal dominant disease; is a Cronkhite-Canada syndrome; is a Hereditary Neoplastic Syndromes
Child terms with annotated genes: juvenile polyposis-hereditary hemorrhagic telangiectasia syndrome (2)
